Organism: Homo sapiens
Source: miEAA, GO Annotations indirect mature

microRNAs (37):
- hsa-miR-6515-5p
- hsa-miR-6885-3p
- hsa-miR-1260b
- hsa-miR-3121-5p
- hsa-miR-6797-5p
- hsa-miR-511-5p
- hsa-miR-4728-5p
- hsa-miR-6875-3p
- hsa-miR-7-5p
- hsa-miR-6830-3p
- hsa-miR-4659b-3p
- hsa-miR-7110-3p
- hsa-miR-6833-3p
- hsa-miR-573
- hsa-miR-1264
- hsa-miR-6785-5p
- hsa-miR-1224-3p
- hsa-miR-6873-3p
- hsa-miR-4635
- hsa-miR-630
- hsa-miR-532-3p
- hsa-miR-4753-3p
- hsa-miR-1249-5p
- hsa-miR-942-5p
- hsa-miR-4659a-3p
- hsa-miR-6817-3p
- hsa-miR-6805-3p
- hsa-miR-1260a
- hsa-miR-149-3p
- hsa-miR-1178-5p
- hsa-miR-6825-5p
- hsa-miR-3616-5p
- hsa-miR-3679-3p
- hsa-miR-5691
- hsa-miR-4768-5p
- hsa-miR-6883-5p
- hsa-miR-130b-5p

microRNA set: glycosylated region protein binding (GO:0140081)
